Organism: Homo sapiens
Source: Harmonizome dataset GO Biological Process Annotations 2015
Set type: biological process

Genes (986):
AANAT, ABAT, ABCA4, ABCC2, ABCG5, ABHD12, ABL2, ABRAXAS1, ABRAXAS2, ACAA2, ACER1, ACOT11, ACSL6, ACTA1, ACTN4, ACTR5, ADA, ADAM17, ADAM2, ADAM8, ADGRV1, ADIPOQ, ADIRF, ADM, ADORA1,
ADRA1B, ADRB1, ADRB2, ADRB3, ADSS1, ADSS2, AEN, AGRN, AGRP, AGT, AGTRAP, AHCY, AIF1, AIPL1, AJUBA, AKR1B10, AKR1C1, AKR1C3, AKR1C4, AKT1, AKT1S1, ALAS2, ALDH3A1, ALDOC, ALKBH5,
ANG, ANGPT2, ANGPT4, ANGPTL4, ANKRD1, ANKRD23, ANXA1, ANXA7, APBB1, APOA1, APOA2, APOB, APOBEC1, APOC2, APOC3, APOE, APOLD1, APP, AQP1, AQP2, AQP4, AQP9, ARHGEF2, ARNT, ARNT2,
ARPP21, ARRB1, ARRB2, ARSA, ARSB, ASCL1, ASCL2, ASIC1, ASIC2, ASIC3, ASNS, ATF2, ATG7, ATM, ATP1A1, ATP1A2, ATP1A3, ATP1B1, ATP2B2, ATP2B4, ATP8A2, ATR, ATXN1, ATXN3, ATXN3L,
AURKB, AVP, AVPR1A, BABAM1, BABAM2, BAD, BAG3, BAK1, BAX, BCL10, BCL2, BCL2L1, BCL3, BCO1, BCO2, BDKRB1, BDKRB2, BDNF, BECN1, BEST1, BGLAP, BHLHE40, BIRC2, BLM, BMP2,
BMP6, BMP7, BNIP3, BRAF, BRAT1, BRCA1, BRCA2, BRCC3, BRSK1, BTG2, C10orf90, CA2, CA9, CAB39, CABP4, CACNA1C, CACNA1F, CACNA2D4, CACNB4, CALCA, CAMK2A, CAMK2B, CAMK2D, CAMK2G, CAPN2,
CAPN3, CASP1, CASP2, CASP3, CASP5, CASP8, CASP8AP2, CASP9, CASQ1, CAT, CAV1, CCAR2, CCL11, CCL2, CCL7, CCN2, CCNB1, CCND1, CCR4, CD14, CD24, CD38, CD40, CD9, CDC25A,
CDH8, CDK4, CDK5, CDKN1A, CDKN1B, CDKN2D, CDS1, CERS1, CETN1, CHEK1, CHEK2, CHI3L1, CHP1, CHRNA10, CHRNA4, CHRNA9, CHRNB2, CIAO3, CIRBP, CITED2, CLCA1, CLCN6, CLCN7, CLDN3, CLK2,
CLOCK, CLPB, CLPS, CNGA1, CNGA2, CNGA3, CNGA4, CNGB1, CNGB3, CNN2, COL11A1, COL18A1, COL1A1, COL3A1, COP1, COPS3, CPB2, CPEB1, CPEB2, CPEB4, CRADD, CREBBP, CRH, CRHR1, CRIP1,
CRNN, CRP, CRTC1, CRY1, CRY2, CRYAB, CSRP3, CTNNB1, CTNS, CTSS, CUL2, CUL4B, CUL5, CXCL10, CXCL12, CXCR4, CYB5R4, CYBA, CYP11A1, CYP17A1, CYP1A1, DBH, DCDC2, DCLRE1C, DCN,
DCUN1D3, DDB1, DDB2, DDIAS, DDIT4, DDX3X, DEAF1, DENND5A, DENND5B, DHRS3, DHX9, DMD, DNAH1, DNAJA1, DNAJA2, DNAJA3, DNAJA4, DNAJB1, DNAJB4, DNMT3B, DPP4, DRD1, DRD2, DRD3, DRD4,
DRGX, DTL, DUSP1, DYNLRB1, E2F1, ECT2, EDN1, EDNRA, EEF1D, EGFR, EGLN1, EGLN2, EGLN3, EGR1, EIF2B1, EIF2B2, EIF2B3, EIF2B4, EIF2B5, ELANE, ELK1, ELOB, ELOC, ELOVL4, ENG,
EP300, EPAS1, EPHB1, EPO, ERCC1, ERCC2, ERCC3, ERCC4, ERCC5, ERCC6, ERCC8, ERO1A, ETS1, EYA1, EYA3, EYS, F11R, FABP1, FADD, FAM162A, FANCD2, FANCG, FAS, FBXL21P, FBXL3,
FECH, FEN1, FGF1, FGF16, FIGNL1, FKBP4, FKBPL, FMN2, FMO1, FNDC1, FNTA, FOS, FOSB, FOSL1, FOSL2, FOXB1, FOXO1, FUNDC1, FYN, GADD45A, GATA3, GATA4, GATA6, GBA1, GCLC,
GJA1, GJA10, GJB6, GLI2, GLRX2, GMPR, GNA11, GNAT1, GNAT2, GNAT3, GNB1, GNB5, GNGT1, GNGT2, GPC1, GPC2, GPC3, GPC4, GPC5, GPC6, GPLD1, GPR65, GPR68, GPX1, GRB2,
GRIN1, GRIN2A, GRIN2B, GRK1, GRM1, GRM6, GSK3B, GTF2H5, GUCA1A, GUCA1B, GUCA1C, GUCY2D, GUCY2F, H2AC25, H2AX, HABP4, HDAC2, HDAC6, HIF1A, HIF1AN, HIF3A, HIGD1A, HIKESHI, HIPK2, HMGCR,
HMGCS1, HMGN1, HMOX1, HMOX2, HNMT, HOXA1, HP1BP3, HPN, HRAS, HRH1, HRH2, HSBP1, HSD11B2, HSF1, HSP90AA1, HSP90AB1, HSP90B1, HSPA1L, HSPA6, HSPA8, HSPG2, HTR1B, HTR2A, HTR2B, HTRA2,
HTT, HUS1, HVCN1, HYAL1, HYAL2, HYAL3, HYOU1, ICAM1, ID2, IFI16, IFT20, IGF1, IGF2, IGFBP2, IGFBP7, IKBIP, IL12A, IL12B, IL13, IL1A, IL1B, IL6, IMMT, INHBB, INIP,
INO80, INSRR, INTS3, INTS7, IRAK1, IREB2, IRF1, ITGA2, ITGB1, ITPR1, ITPR2, IVL, JUN, JUNB, JUND, JUP, KAT5, KCNA1, KCNA5, KCND2, KCNJ10, KCNJ2, KCNJ3, KCNJ8, KCNK18,
KCNK3, KCNK4, KCNMA1, KIT, KMO, KRAS, KRT13, KRT14, KRT8, LCK, LDLR, LEP, LGMN, LHFPL5, LIG4, LIMD1, LMNA, LONP1, LOXHD1, LOXL2, LPAR1, LPL, LRAT, LRP1, LRP2,
LRP8, LRRC8A, LRRN4, LTA, LTBR, LXN, LYN, LZIC, MAP2K4, MAP2K7, MAP3K1, MAP3K14, MAP3K2, MAP3K20, MAP3K4, MAP4K3, MAP7, MAPK1, MAPK10, MAPK13, MAPK14, MAPK3, MAPK8, MAPK9, MAPKAPK2,
MARVELD3, MB, MBD4, MC1R, MDM2, MDM4, MECP2, MEIS2, MEN1, METAP1, METAP2, METRNL, MFAP4, MGARP, MGMT, MICA, MICB, MKKS, MKNK1, MLST8, MME, MMP14, MMP2, MMP24, MPO,
MSH2, MSH6, MSTN, MT3, MTA1, MTHFR, MTOR, MYC, MYD88, MYLK, MYO6, MYOCD, MYOD1, MYOF, MYOG, N4BP1, NABP1, NABP2, NAPEPLD, NCF2, NDRG1, NEDD4, NEDD4L, NEK1, NET1,
NETO1, NEUROD2, NF1, NFATC4, NFKB1, NFKBIA, NGF, NGFR, NHEJ1, NIPBL, NKX3-1, NLGN3, NMT1, NMT2, NMU, NOC2L, NOL3, NOS1, NOS2, NOS3, NOX1, NOX3, NOX4, NPEPPS, NPFFR2,
NPHP1, NPHP4, NPPA, NPPC, NPS, NR2E3, NR2F6, NR4A2, NRAS, NRF1, NSMF, NTRK1, NTRK2, OGG1, OPN1SW, OPN3, OPN4, OPN5, OPRD1, OSM, OTOP1, OXSR1, OXT, OXTR, P2RX2,
P2RX3, P2RX7, P2RY1, P4HB, PAK1, PALM, PAX2, PAXIP1, PBK, PCLAF, PCP2, PCSK1N, PDC, PDCD6, PDE1B, PDE2A, PDE6A, PDE6B, PDE6C, PDE6G, PDE8B, PDGFA, PDGFB, PDGFRB, PDLIM1,
PDPK1, PDPN, PER1, PGF, PICK1, PIEZO1, PIEZO2, PIK3R1, PINK1, PITPNM1, PKD1, PKD1L1, PKD1L3, PKD2, PKD2L1, PKD2L2, PKDREJ, PKLR, PKN1, PLAC8, PLAT, PLAU, PLB1, PLEKHB1, PLK3,
PLOD1, PLOD2, PMAIP1, PML, PNKP, PNLIP, POLD1, POLH, POLR2D, PPARA, PPARD, PPARG, PPARGC1A, PPEF1, PPID, PPM1D, PPP1CA, PPP1CB, PPP1CC, PPP1R1B, PRIMPOL, PRKAA1, PRKCA, PRKCE, PRKCQ,
PRKDC, PRPH2, PSEN2, PSIP1, PSPH, PTCH1, PTGER4, PTGES3, PTGIS, PTGS2, PTK2B, PTPRK, RAB11B, RAB11FIP5, RAB3A, RAC1, RAD1, RAD18, RAD51, RAD51AP1, RAD54L, RAD9A, RAF1, RAMP2, RBBP7,
RBM3, RBM4, RBM4B, RBP1, RBP2, RBP3, RBP4, RBX1, RCSD1, RCVRN, RDH10, RDH11, RDH12, RDH13, RDH5, RDH8, RELA, RELB, REST, RETN, REV1, RFWD3, RGCC, RGR, RGS14,
RGS9, RGS9BP, RHBDD1, RHNO1, RHO, RHOB, RIC8A, RLBP1, RNF168, RNF34, RNF8, RO60, RORA, RP1, RPA1, RPA2, RPA3, RPE65, RPS27A, RPS6KB1, RPTOR, RRH, RRM1, RUVBL2, RYR1,
RYR2, S100A13, S100B, SAG, SCAP, SCARA3, SCARA5, SCFD1, SCN2A, SCT, SCX, SDC1, SDC2, SDC3, SDC4, SDF4, SDR16C5, SERPINA1, SERPINB13, SERPINB6, SERPINE2, SERPINF1, SFRP1, SFRP2, SFTPC,
SIPA1, SIRT1, SIRT2, SLC11A2, SLC12A2, SLC12A5, SLC12A6, SLC1A2, SLC1A3, SLC24A1, SLC27A1, SLC29A1, SLC2A1, SLC2A4, SLC2A8, SLC52A3, SLC6A12, SLC6A4, SLC8A1, SLC9A1, SLU7, SMAD3, SMAD4, SMAD9, SMC1A,
SMPD2, SNAI2, SNCG, SNN, SOD1, SOD2, SOD3, SOST, SOX2, SOX9, SPARC, SPIDR, SPRTN, SRC, SRF, SST, ST8SIA1, STAC, STAR, STAT1, STAT5B, STC1, STC2, STK11, STK39,
STRA6, STRC, STX1A, SUV39H1, SUV39H2, SWI5, SYNGAP1, TAC1, TACC3, TACR1, TACR2, TACR3, TANC1, TBL2, TCAP, TEK, TERT, TFEC, TGFB1, TGFB1I1, TGFB2, TGFB3, TGFBR2, TGFBR3, TH,
THBD, THBS1, THRA, TICRR, TIGAR, TIMELESS, TIPIN, TJP1, TLK2, TLR2, TLR3, TLR4, TLR5, TLR7, TLR8, TMC1, TMC2, TMEM109, TMEM161A, TNC, TNF, TNFRSF10A, TNFRSF10B, TNFRSF11A, TNFRSF1A,
TNFRSF8, TNFSF14, TOPBP1, TP53, TP53BP2, TP53INP1, TP63, TP73, TPR, TRH, TRIAP1, TRIM13, TRIM32, TRIM63, TRPA1, TRPC3, TRPC6, TRPM1, TRPM3, TRPM8, TRPV2, TRPV3, TRPV4, TSC2, TSC22D2,
TSC22D3, TSC22D4, TSPO, TSPYL5, TTN, TTPA, TTR, TUB, TULP1, TWIST1, TXN, TXN2, TXNIP, UACA, UBA52, UBB, UBC, UBE2A, UBE2B, UBE2D1, UBE2D2, UBE2D3, UBE4B, UBQLN1, UCK2,
UCN2, UCN3, UCP2, UCP3, UIMC1, UNC119, USF1, USP1, USP2, USP28, USP47, UTS2, UVSSA, VASN, VCAM1, VCP, VEGFA, VGF, VHL, WNT10B, WRN, WTIP, XBP1, XPA, XPC,
XRCC2, XRCC4, XRCC5, XRCC6, XRRA1, XYLT1, YAP1, YBX3, YWHAE, YY1, ZRANB3

Gene list: response to abiotic stimulus
Any process that results in a change in state or activity of a cell or an organism (in terms of movement, secretion, enzyme production, gene expression, etc.) as a result of an abiotic (non-living) stimulus. (Gene Ontology, GO_0009628)
Link: http://amigo.geneontology.org/amigo/term/GO:0009628
